stk39
Homo sapiens, Harmonizome dataset GeneRIF Biological Term Annotations

serine threonine kinase 39. This gene encodes a serine/threonine kinase that is thought to function in the cellular stress response pathway. The kinase is activated in response to hypotonic stress, leading to phosphorylation of several cation-chloride-coupled cotransporters. The catalytically active kinase specifically activates the p38 MAP kinase pathway, and its interaction with p38 decreases upon cellular stress, suggesting that this kinase may serve as an intermediate in the response to cellular stress. [provided by RefSeq, Jul 2008] (NCBI Entrez Gene Database, 27347)

Set type: biological term
Association: gene-biological term associations from literature-supported statements describing functions of genes
Measurement: association by literature curation

Genes (7):
- CYP17A1 (cytochrome P450 family 17 subfamily A member 1)
- CSK (C-terminal Src kinase)
- STK39 (serine/threonine kinase 39)
- FGF5 (fibroblast growth factor 5)
- HIP1R (huntingtin interacting protein 1 related)
- MTHFR (methylenetetrahydrofolate reductase)
- CCDC62 (coiled-coil domain containing 62)
